Organism: Mus musculus
Source: Enrichr library TargetScan microRNA 2017
Set type: predicted targets of a microRNA
Resource: http://www.targetscan.org/

Genes (1838):
2900026A02Rik, Aak1, Aass, Abat, Abca12, Abcb9, Abcc9, Abcd2, Abcf2, Abcg1, Abhd13, Abhd6, Ablim2, Ablim3, Abr, Abtb1, Abtb3, Acap2, Acer3, Acin1, Ackr4, Acot13, Acox1, Actg1, ACTR3C,
Actrt2, Acvr1, Acvr2b, Adam11, Adam7, Adam8, Adam9, Adamts17, Adamts3, Adamts5, Adamts6, Adamts7, Adat2, Add2, Adgra1, Adgre5, Adgrf4, Adgrl3, Adig, Adnp, Adprh, Adss1, Aff1, Aff4, Afg3l2,
Agbl2, Agfg2, Ahr, Aida, Airim, Ajap1, Ak3, Ak5, Akap13, Akt2, Akt3, Aldh1a1, Aldh3a2, Aldh7a1, Alg2, Alk, Alpk3, Als2, Alx4, Amer3, Amfr, Amotl2, Anapc13, Angpt1, Ank,
Ank2, Ank3, Ankrd12, Ankrd13b, Ankrd17, Ankrd33b, Ankrd34c, Ankrd46, Ankrd49, Ankrd50, Ankrd52, Ano3, Antxr2, Anxa5, Ap2m1, Ap5s1, Apba1, Apba2, Apbb2, APCDD1L, Aqp4, Arel1, Arhgap1, Arhgap24, Arhgap31,
Arhgap35, Arhgap39, Arhgap40, Arhgef12, Arhgef25, Arhgef26, Arid1b, Arid5b, Arih2, Arl15, Arl8a, Arrb1, Arx, As3mt, Asah1, Asb1, Ascc2, Asic4, Asphd2, Astn1, ATAD3C, Atf7, Atg14, Atg5, Atl1,
Atoh8, Atp11a, ATP11AUN, Atp1a2, Atp2b2, Atp2b3, ATP5J2-PTCD1, Atp8b3, Atraid, Atrn, Atxn1, Atxn3, Axdnd1, Axin1, B3gat1, B3glct, B4galt1, B4galt7, Baalc, Baat, Bace1, Bag2, Bank1, Bbs4, Bbx,
Bcap29, Bcat1, Bckdk, Bcl2, Bcl2l1, Bcl2l11, Bcl6b, Bcl7a, Bdh2, Bdkrb2, Bdp1, Bend3, Best3, Bgn, Bicdl1, Bicral, Bltp3a, Bpnt2, Bptf, Brap, Brd3, Brwd1, Brwd3, Btbd2, BTN2A1,
Btrc, C10ORF76, C10ORF95, C11ORF63, C11ORF87, C12ORF76, C15ORF62, C16ORF46, C16ORF52, C17ORF102, C17ORF53, C17ORF97, C18ORF25, C18ORF54, C18ORF63, C19ORF47, C1galt1, C1ORF116, C1ORF226, C1ORF94, C20ORF202, C21ORF91, C2cd4a, C4ORF22, C5ORF51,
C5ORF63, C6ORF163, C6ORF47, C6ORF89, C9ORF24, C9ORF40, C9ORF57, Ca10, Ca12, Ca13, Ca8, Cab39, Cabp4, Cabp5, Cacna1b, Cacna1c, Cacna1e, Cacna1h, Cacnb1, Cacng3, Cacul1, Caln1, Camk2n2, Camkk1, Camta1,
Cand1, Canx, Capn7, Capza2, Card10, Carm1, Carns1, Casc3, Castor2, Cavin1, Cbl, Ccbe1, Ccdc134, Ccdc191, Ccdc40, Ccdc50, Ccdc60, Ccdc71l, Ccdc93, Ccdc97, Ccnd1, Ccng2, Ccnt2, Cd164l2, Cd276,
Cd2ap, Cd300lg, Cd47, Cd6, Cd69, Cd84, Cda, Cdadc1, Cdc14b, Cdc42bpa, Cdc42ep3, Cdh5, Cdhr1, Cdk2ap2, Cdr2l, Cdrt4, Cds2, Cdsn, Cebpa, Celf2, Celf5, Celf6, Cemip, Cep104, Cep350,
Cep41, Cerk, Cetn2, Cfap210, Cfap263, Cfap61, Chd2, Chd5, Chl1, Chmp4b, Chmp7, Chn1, Chrna4, Chst15, Chtf8, Chtop, Churc1, Cibar2, Cimap1a, Cipc, Clasp1, Clcf1, Clcn3, Clcn6, Cldn9,
Cldnd1, Clec16a, Clec7a, Clic5, Clic6, Clmp, Clpb, Clvs1, Clxn, Cmpk2, Cmtm7, Cnnm3, Cnot7, Cnrip1, Cntn2, Col17a1, Col1a1, Col1a2, Col4a3, Col4a6, Col5a1, Col5a2, Col6a2, Cops6, Coq10b,
Coro1b, Coro1c, Coro2b, Cpeb3, Crb2, Crbn, Creb3, Creb3l4, Creb5, Crebl2, Crhr2, Cripto, Crkl, Crppa, Cryz, Cs, Csf2rb, Csmd1, Csmd3, Csnk1d, Csnk1g1, Csrnp2, Csrnp3, Cst9, CST9L,
Ctdspl, Ctnnd2, Ctns, Ctps2, Ctsd, Cul5, Cux1, Cux2, Cx3cl1, Cxcl14, CXORF36, Cyb5d1, Cyb5r3, Cybb, Cybrd1, Cyfip2, Cyp26b1, Cyp46a1, Cyp8b1, Cyth1, Dbndd1, Dbnl, DCANP1, Dcdc2a, Dchs2,
Dclre1b, Dctn5, Dcun1d1, Dcun1d5, Ddah1, Ddit4l, Ddx23, Derl1, Dgkz, Cit, Diaph1, Disc1, Dixdc1, Dkk3, Dleu7, Dlg2, Dlgap2, Dlgap3, Dmd, Dnah5, DNAH7, Dnajc10, Dnajc11, Dnajc15, Dnajc27,
Dnajc5, Dnajc8, Dnal1, Dnal4, Dnase1l2, Dnmbp, Dnmt3a, Dock3, Dock5, Dock9, Dok6, Dpp6, Dpys, Dpysl2, Dst, Dtna, Dtx1, Dusp29, Dusp3, Dym, Dynap, Dyrk2, Dzip3, Eaf1, Ears2,
Ebf4, Ece1, Ece2, Eci2, Edar, Edem3, Edn3, Ednra, Efcab14, Efna2, Efnb2, Efr3a, Egr3, Ehf, Ehmt1, EIF2S3, Eif3c, EIF3CL, Eif3f, Eif4ebp2, Eif4g1, Eif4h, Eif5a, Elac1, Elavl3,
Elfn2, Elmo2, Eln, Eloa, Elovl2, Elovl6, Enah, Enam, Endod1, Endov, Eno4, Entpd1, Entpd3, Entpd6, Entr1, Entrep3, Eny2, Eogt, Hlf, Epb41, Epc2, Epm2aip1, Eppin, Erbin, Erc1,
Ereg, Erg, Erich5, Erlin2, Esrp2, Etnk1, Etv4, Etv6, Exd2, Exog, Eya3, F2rl1, F5, Fam107a, Fam107b, Fam120c, Fam13a, Fam163a, Fam168a, Fam169b, Fam199x, Fam216b, Fam219a, Fam219b, Fam234b,
Fam32a, Fam53b, Fam89a, Fam91a1, Farp1, Fasn, Fat3, Faxc, Fbln5, Fbn1, Fbxl7, Fbxo21, Fbxo28, Fbxo31, Fbxo32, Fbxo34, Fbxo44, Fcna, Fcsk, Fdxacb1, Fgd5, Fgf2, Fgf7, Fhl1, Fignl2,
Flot2, Flrt1, Flt4, Flvcr1, Flywch1, Fmn1, Fmnl3, Fmo5, Fnbp1, Fnbp1l, Fndc3b, Fndc7, Foxa1, Foxa2, Foxd4, FOXD4L1, FOXD4L4, FOXD4L6, Foxk1, Foxk2, Foxl1, Foxn2, Foxn3, Foxo1, Foxp1,
FRMD1, Frmpd4, Fryl, Fsd1l, Fstl4, Furin, Fut7, Fxyd2, FXYD6-FXYD2, Rufy3, Fzd3, Fzd5, G6pc3, Gabbr1, Gabrb3, Gabrq, Gad2, Gadd45b, Gadl1, Galc, Galnt15, Galnt4, Galntl5, Gas1, Gas6,
Gata5, Gatad2a, Gc, Gbf1, Gclm, Gcm2, Gcsam, Gdf10, Gdpd4, Gfi1b, Gfod1, Gfra1, Gfra3, Ggcx, Ghrhr, Gid8, Gigyf2, Gimap6, Gipc3, Git2, Gk, Glb1, Gli2, Glis1, Glp1r,
Gltpd2, Gm2a, Gnat1, Gnaz, Gng2, Gnptab, Golph3l, Gpat4, Gpc1, Gpcpd1, Gpd1l, Gper1, Gpi1, Gpr107, Gpr153, Gpr180, Gpr26, Gpr6, Gpr82, Gpsm2, Gpx8, GRAPL, Grem2, Gria1, Gria4,
Grid1, Grik2, Grin3a, Grip2, Grm4, Grpel1, Gsg1l, Gtf2f2, Gtf2i, Gtf3c1, Gucy2c, Gzf1, H13, H4c9, H6pd, Has2, Haus4, Hbp1, Hcfc2, Hck, Hcn1, Hcn3, Hdac11, Hdac9, Hddc3,
Heatr5a, Hecw1, Helz, Hif1an, Hip1, Hmg20a, Hmgcr, Hmgxb3, Hnrnpf, Hnrnpul2, Cpd, Hoxa10, Hoxa11, Hoxa13, Hp1bp3, Hrh3, Hs1bp3, Hs3st5, Hs6st1, Hs6st3, Hsf1, Hspb2, Hspb8, Hspd1, Hspg2,
Hsph1, Htr2a, Htr4, Hus1, Hvcn1, Ide, Ier5, Iffo2, Ifit2, Ifnar1, Ifnlr1, Ift54, Igdcc4, Igf2, Igf2bp1, Igf2bp3, Igf2r, Igfbp5, Iglon5, Igsf11, Igsf5, Ikzf3, Ikzf4, Il16, Il17ra,
Il17rd, Il1rap, Il20, Il20ra, Il24, Il33, Il6ra, Il6st, Ina, Inafm1, Inf2, Ing5, Inhba, Inhbb, Ino80, Ino80d, Inpp5e, Insc, Insm2, Insyn2a, Ipo9, Ireb2, Irf5, Irs2, Isca1,
Ism1, Itga2, Itgb7, Itgb8, Itih5, Itpr2, Itsn1, Iyd, Jade1, Jag2, Jak2, Jakmip2, Jmy, Jph2, Jph4, Jpt1, Kalrn, Katnal1, Katnbl1, Kazn, Kcna6, Kcna7, Kcnd2, Kcne1, Kcnh1,
Kcnh8, Kcnip1, Kcnj1, Kcnj12, Kcnj15, KCNJ18, Kcnj3, Kcnk10, Kcnma1, Kcnmb1, Kcnn3, Kcnq1, Kcnq3, Kcnq5, Kcns1, Kctd1, Kctd12, Kctd16, Kctd18, Kctd5, Kdm5b, Kdm6a, Kera, KIAA0355, KIAA0408,
KIAA1755, Kidins220, Kif1c, Kif21b, Kif24, Kif26a, Kif27, KIF4A, Kl, Klc2, Klf10, Klf12, Klf3, Klf9, Klhl12, Klhl15, Klhl20, Klhl21, Klhl3, Klhl32, Klhl42, KLLN, Kmt2a, Knstrn, Kpnb1,
Krabd3, Kri1, Krit1, Krt71, Krt74, KRTAP2-1, KRTAP2-2, Krtap5-5, Lamc1, Lamc2, Lamp2, Lamtor3, Larp1, Lcn6, Lcor, Leng8, Lep, Lepr, Letmd1, Lgals8, Lgi3, Lhfpl2, Lhfpl3, Limd1, Limd2,
Lims2, Lin28b, Lin54, Lingo2, Lman1, Lman2l, Lmna, Lmod1, Lmtk2, Lmx1b, Lnx2, Lox, Loxl3, Lpcat2, Lpgat1, Lpin2, Lpin3, Lpl, Lpp, Lrat, Lrch1, Lrch4, Lrrc2, Lrrc20, Lrrc52,
Lrrc55, Lsm10, Ltbp2, Luc7l3, Lztfl1, Lzts1, Mab21l1, Mab21l3, Maea, Maff, MAGEA12, Magea3, Magi2, Maip1, Mak16, Man1c1, Map1b, Map3k13, Map4, Map4k4, Mapk10, Mapkap1, Marchf3, Marchf4, Marchf5,
Mark1, Masp1, Mast4, Matn1, Matr3, Mau2, Max, Mbd2, Mbd5, Mccc2, Mcemp1, Mcfd2, Mcmbp, Mcur1, Mdga1, Med13, Med27, Megf11, Mei1, Meioc, Met, Mettl8, Mfap3, Mfge8, Mfsd2a,
Mgll, Mgme1, Mgmt, Mgrn1, Mical2, Mical3, Micall1, Micu3, Mier1, Mier2, Mims2, Minar1, Mip, Mipol1, Mkln1, Mknk2, Mlec, Mlf1, Mllt10, Mllt11, Mlxip, Mlycd, Mmp2, Mmp9, Mnt,
Mob3b, Mpeg1, Mpp7, Mprip, Mpv17, Mpzl1, Mre11a, Mro, Mrpl52, Mrps18a, Mrps25, Mrps26, Mrrf, Ms4a1, Ms4a14, Msra, Mstn, Mtap, Mtcl3, Mtf1, Mthfr, Mtmr12, Mturn, Mtus2, Mxra7,
Mycl, Myd88, Mylk4, Myo18a, Myo3b, Myo5c, Myo6, Myod1, Mypn, N4bp1, N4bp2l2, Naa25, Naa60, Nab1, Nabp2, Nacc2, Nalf2, Napg, Nat8l, Nav2, Nbas, Ncald, Ncapg, Nceh1, Ncor1,
Ncor2, Nde1, Ndor1, Ndrg3, Ndrg4, Ndst1, Ndufc2, Ndufs2, Necap2, Nedd4, Nek2, Nes, Neurod2, Nexmif, Nfasc, Nfatc2ip, Nfe2l1, Nfia, Nfix, Nfkbia, Nfkbie, Nfs1, Ngfr, Niban1, Niban2,
Nkain1, Nkain2, Nkrf, Nkx2-4, Nmur1, Nnat, Nol11, Arc, NOTCH2NL, Nox3, Noxred1, Nphp3, Nphp4, Npr3, Nptn, Nptx1, Npy2r, Nrip3, Nrk, Nrp1, Nsd1, Nsd3, Nsl1, Nt5c2, Nt5dc3,
Ntn1, Ntrk2, Ntsr1, Nudcd3, Nudt11, Nup188, Nup210, Nup42, Nup54, Nup98, Nupr1, Obp2a, Obp2b, Ocln, Odf2l, Olfm4, Olfml1, Olig1, Olr1, Onecut1, Opa1, Opcml, Ophn1, Opn3, Oprl1,
Or51e2, Orc4, Osbpl2, Osbpl3, Osgin2, Osm, Otor, Otud3, Otud4, Otulin, Otx1, P2rx7, P2ry1, P4ha1, Pabir3, Pacsin1, Pacsin2, Padi1, Paip2b, Pak5, Pald1, Palm, Papolg, Paqr7, Pard3b,
Parm1, Parp1, Parp14, Pate1, PBOV1, Pbx1, Pcdh11x, PCDH11Y, Pcdh20, Pcdh7, Pcdhb4, Pcgf2, Pcmt1, Pcmtd1, Pcsk1, Pcyt1b, Pde11a, Pde4a, Pde4dip, Pdia3, Pdk2, Pdp1, Pdpk1, Pdxk, Pdzd7,
Peak1, Pet100, Pex26, Pfkm, Pfkp, Pgbd5, Pgd, Pgm2, Pgm2l1, Pgm5, Pgr, Pgrmc2, Phactr1, Phactr2, Phc2, Phc3, Pheta1, Phf14, Phlpp2, Phox2b, Pik3ip1, Pik3r1, Pip4k2a, Pip4k2b, Pirt,
Pitpnb, Pitpnm1, Pitpnm2, Pitpnm3, Pknox1, Pknox2, Pkp1, Pla2g4f, Pla2r1, Plag1, Plbd2, Plcb1, Plcl1, Plec, Plekhg1, Plekhg5, Plekhg7-ps1, Plekhh1, Plekhh2, Plekhm3, Plekho2, Plpp3, Plxna2, Plxna4, Plxnd1,
Pml, Pmm1, Pnma3, Poc1a, POC1B-GALNT4, Pola1, Pole3, Polr2d, POLR2J3, Pom121, POM121C, Pomt2, Postn, Pot1a, Pou2f1, Pou6f1, Ppara, Ppard, Ppfia3, Ppm1e, Ppm1h, Ppm1l, Ppp1r11, Ppp1r12a, Ppp1r16b,
Ppp1r1a, Ppp1r2, Ppp2r2a, Ppp2r5e, Ppp3ca, Ppp3r2, Ppp4r1, Ppp4r3b, Ppt1, Prdm1, Prdm10, Prdm2, Prelid1, Prep, Prickle2, Prima1, Prkacb, Prkag1, Prkar1a, Prkca, Prkch, Pkd2, Prkn, Prok1, Prr14l,
Prrg3, Prrg4, Cap1, Prune2, Prxl2b, Psd4, Psen1, Psmd5, Psme3, Ptcd1, Ptges, Ptgfr, Ptgfrn, Ptgr3, Ptgs1, Ptpmt1, Ptpra, Ptprb, Ptprd, Ptprj, Pts, Pura, Purg, Qki, Rab11fip3,
Rab11fip4, Rab1b, Rab27b, Rab37, Rab3b, Rab5c, Rab8a, Rab8b, Rabep1, Rad18, Rad9a, Raf1, Rag1, Ralbp1, Ralgapa2, Ralgapb, Ralgds, Ranbp2, Rap1b, Rap1gap, Rap1gds1, Rapgef4, Rasgrp1, Rassf2, Rassf5,
Rassf7, Rbck1, Rbfox2, Rbfox3, Rbl1, Rbl2, Rbm14, Rbm15b, Rbm18, Rbm24, Rbm41, Rbms2, Rcc1, Rcc1l, Rcc2, Reck, Reep3, Reps2, Rer1, Rgl1, Rgs6, Rgs7bp, Rhbdl3, Rhobtb1, Rhobtb2,
Rhof, Rhoq, Rhot1, Rhou, Ric3, Ric8b, Rimbp2, Rimkla, Rims2, Rin3, Ripk4, Rit1, Rmnd1, Rnaseh2a, Rnaseh2b, Rnf112, Rnf114, Rnf128, Rnf144b, Rnf146, Rnf169, Rnf183, Rnf187, Rock2, Rora,
Rp9, Rpa1, Rprd1b, Rprml, Rps6ka2, Rps6kc1, Rrp15, Rrp1b, Rs1, Rsph4a, Rspo3, Rspo4, Rsrc2, Rtkn2, Rtl3, Rtn4ip1, Rubcn, Rufy2, Rundc1, Rundc3a, Runx1t1, Rwdd3, Rxra, S100pbp, S1pr3,
Samd12, Samd4b, Samd8, Samhd1, Sardh, Sarm1, Sbk1, Sbno1, Scaf8, Scamp1, Scg3, Scrn1, Scube3, Sdc3, Sdk2, Sec16a, Sec22a, Sec61a1, Seh1l, Selenof, Selenoi, Selenov, Sema4f, Sema6a, Senp6,
Septin11, Septin3, Septin6, Serbp1, Serp1, Serpina5, Sertm1, Sesn2, Setd1a, Setd3, Setd5, Sez6l, Sf3a1, Sfmbt2, Sfrp1, Sftpb, Sgca, Sgcb, Sgcd, Sgms1, Sgms2, Sh2b3, Sh2d3c, Sh2d5, Sh3bp2,
Sh3bp4, Sh3pxd2a, Sh3rf2, Sh3tc2, Shank2, Shb, Shc3, Shf, Shisa2, Shisa7, Shisa9, Shpk, Shroom3, Shroom4, Siah2, Siah3, Sik3, Sin3b, Sirt1, Six5, Skap2, Ski, Slc12a2, Slc12a7, Slc12a8,
Slc15a1, Slc16a6, Slc16a7, Slc1a4, Slc22a15, Slc23a1, Slc24a2, Slc25a12, Slc25a15, Slc25a17, Slc25a23, Slc25a34, Slc25a44, Slc26a2, Slc26a4, Slc34a1, Slc35c1, Slc35e2, SLC35E2B, Slc35f1, Slc38a1, Slc38a12, Slc39a14, Slc39a5, Slc43a2,
Slc44a1, Slc45a4, Slc46a1, Slc48a1, Slc4a8, Slc5a10, Slc5a3, Slc6a9, Slc72a1, Slc7a5, Slc8a3, Slc9a2, Slco2b1, Slitrk1, Slmap, SLX1A, Slx1b, Smad3, Smad4, Smad9, Smagp, Smarcc1, Smcr8, Smg5, Smndc1,
Smtnl1, Smurf1, Snapc2, Snca, Snip1, Snn, Snrk, Sntb1, Sntb2, Snx21, Snx33, Socs6, Sorcs3, Sost, Sox1, Sox11, Sox13, Sox5, Sox6, Spag9, Spata18, Spats2l, Spef2, Spire1, Spmip8,
Spock2, Spon1, Spon2, Spred1, Spred2, Sprr1a, Sprr4, Spry4, Sptb, Sptbn1, Sptbn2, Srarp, Srcin1, Srek1ip1, Srf, Srgap1, Srgap3, Srpk1, Srrd, Srrm3, Srxn1, Ss18, Ss18l1, Ssh1, Ssr3,
St3gal1, St8sia2, Stac, Stac2, STAG3L4, Stard8, Stat1, Stau1, Stk32b, Stk4, Strada, Stx18, Stx2, Stx7, Stxbp4, Sub1, Sucla2, Sufu, Sulf2, Sumo2, Supt7l, Susd1, Susd3, Susd5, Susd6,
Svbp, Swap70, Swt1, Sybu, Syk, Syncrip, Synm, Synpo, Synpo2, Synpo2l, Sypl2, Syt15, Syt6, Syt7, Szrd1, Taf9, Tagln, Tagln3, Tanc2, Tango6, Taok1, Tbc1d2, Tbc1d24, Tbkbp1, Tbl1xr1,
Tcaim, Tcea1, Tcf12, Tcf20, Tcp10, TCP10L2, Tcp11l2, Tead1, Tecpr2, Teddm1a, Tenm1, Tent4a, Tent5c, Terf2, Tet2, Tet3, Tex22, Tfcp2l1, Tfrc, Tgfb3, Tgif2, Tgm1, Tgm4, Themis2, Thsd4,
Thtpa, Thy1, Tial1, Tigar, Timeless, Timm50, Tjp1, Tk2, Tkfc, Tlcd3a, Tle1, Tln2, Tmbim6, Tmcc1, Tmcc3, Tmed10, Tmed7, Tmem106b, Tmem108, Tmem109, Tmem119, Tmem120b, Tmem127, Tmem132d, Tmem132e,
Tmem135, Tmem164, Tmem168, Tmem170, Tmem170b, Tmem176a, Tmem181a, Tmem182, Tmem184a, Tmem202, Tmem214, Tmem215, Tmem217, Tmem242, Tmem42, Tmem43, Tmem47, Tmem63c, Tmem65, Tmem87b, Tmem8b, Tmod1, Tmprss11a, Tmprss11e, Tmtc1,
Tnf, Tnfaip2, Tnfrsf18, Tnfsf12, Tnpo2, Tnr, Tnrc6b, Tnrc6c, Tob2, Togaram2, Tom1l2, Tor1aip2, Tpcn2, TPD52L3, Tpgs2, Tra2b, Traf3, Traf6, Traf7, Traip, Trank1, Trarg1, Trerf1, Trim25, Trim26,
Trim33, Trim35, Trim36, Trim40, Trim41, Trim42, Trim44, Trim62, Trim66, Trim9, Triobp, Triqk, Trmt10a, Trmt9b, Trp53inp1, Trp53rkb, Trp73, Trpc1, Tsfm, Tshz3, Tslp, Tspan11, Tspan33, Tspan9, Ttbk1,
Ttk, Ttc39c, Tub, Tubb6, Tulp3, Tulp4, Tut7, TVP23C-CDRT4, Twf1, Txndc5, Txndc9, Tyro3, Tyrp1, Ubac2, Ubap1, Ubash3b, Ube2i, Ube2q1, Ube2ql1, Ube3b, Ube3d, Ubfd1, Ubiad1, Ubl3, Ubtd1,
Ubtf, Ufm1, Uhmk1, Ulk1, Unc5a, Unc5c, Unkl, Upf1, Uqcc1, Uqcr11, Usf3, Ush2a, Usp13, Usp15, Usp27x, Usp45, Usp48, Usp6nl, Utp25, Utp6, Uty, Vangl1, Vapa, Vash2, Vasn,
Vax1, Vcp, Vcpip1, Vcpkmt, Vegfa, Vgll2, Virma, Vps26b, Vps33a, Vps36, Vps37a, Vps37c, Vps39, Vps41, Vrk2, Vsig10, Vsig10l, Vsnl1, Vstm4, Vwa3b, Vwa5b2, Wdfy2, Wdr20, Wdr45b, Wdr47,
Wdr82, Wdr88, Wdr91, Wfikkn2, Wipf1, Wnk1, Wnt11, Wnt4, Wnt5a, Wnt5b, Wnt7b, Wnt8a, Wwtr1, Xiap, Xpo7, Xpr1, Xrcc5, Xylt1, Xylt2, Yipf4, Yipf6, Yod1, Ypel3, Ywhab, Zbtb10,
Zbtb2, Zbtb42, Zbtb44, Zbtb7a, Zc3h11a, Zc3h12a, Zcchc14, Zdhhc15, Zdhhc22, Zdhhc3, Zeb2, Zfand1, Zfand3, Zfand5, Zfhx3, Zfp146, Zfp24, Zfp318, Zfp36l2, Zfp445, Zfp46, Zfp516, Zfp523, Zfp532, Zfp580,
Zfp64, Zfp652, Zfp664, Zfp704, Zfp710, Zfp740, Zfp746, Zfpm1, Zfyve26, Zfyve28, Zkscan1, Zkscan8, Zmat3, Zmiz1, Zmiz2, Zmym2, Zmym3, Zmym4, Zmynd10, Zmynd11, ZNF197, ZNF23, ZNF282, ZNF395, ZNF398,
ZNF438, ZNF446, ZNF469, ZNF581, ZNF831, ZNF862, Znrf1, Zranb1, Zscan2, Zswim6, Zwilch, Zxda, Zzef1

Gene set: mmu-miR-3102-5p.2
